Set: canonical glycolysis
Species: Homo sapiens
Database: Harmonizome dataset GO Biological Process Annotations 2025
Link: http://amigo.geneontology.org/amigo/term/GO:0061621
Set type: biological process
Association: gene-biological process associations from curated gene annotations
Measurement: association by literature curation

Genes (16):
- PGK1 (phosphoglycerate kinase 1)
- HOOK3 (hook microtubule tethering protein 3)
- PGAM4 (phosphoglycerate mutase family member 4)
- PFKP (phosphofructokinase, platelet)
- PGK2 (phosphoglycerate kinase 2)
- PFKL (phosphofructokinase, liver type)
- PGAM2 (phosphoglycerate mutase 2)
- ENO1 (enolase 1)
- ENO3 (enolase 3)
- ENO2 (enolase 2)
- FOXK1 (forkhead box K1)
- PFKM (phosphofructokinase, muscle)
- HOOK2 (hook microtubule tethering protein 2)
- TAC4 (tachykinin precursor 4)
- FOXK2 (forkhead box K2)
- MAP4K2 (mitogen-activated protein kinase kinase kinase kinase 2)
